Organism: Homo sapiens
Source: Enrichr library PFOCR Pathways 2023
Set type: genes read from a pathway figure of a published paper
Resource: https://pfocr.wikipathways.org/

Genes (11):
CUL1, EVC, GLI2, GLI3, GPR161, KIF7, PTCH1, SHH, SMO, SUFU, TULP3

Gene list: PMC5411695 F3
Study: PMC5411695
